Organism: Bradyrhizobium diazoefficiens USDA 110
Source: iModulonDB, dataset modulome
Method: independent component analysis of an RNA expression compendium
Expression variance explained: 0.14%

Member genes:
- bll6799
- bsr3027
- bsl8252
- bll6516
- blr3702
- blr3531
- bsl7192
- bll0070
- bsr8009
- blr3885
- blr5631
- blr2243
- bll4385
- bll5319
- blr4441
- bll8227
- bsl2782
- blr6329
- blr7486
- bll4376
- blr6991
- blr4215
- blr6885
- bll8308
- blr5577
- bll6847
- bsr8005
- blr5748
- bsl4625
- blr7656
- bll3146
- bsl7691
- bll3892
- blr2992
- bsr3556

iModulon: Unchar-16 iModulon
Regulator: Unchar
Function: Unknown
Category: Uncharacterized
